Organism: Homo sapiens
Source: ChEA3 tissue library, cervix
Content: genes co-expressed with the factor in samples of this tissue

Co-expressed genes (299):
ZNF493, SLITRK5, ZNF891, ZNF37BP, ZNF37A, SLC35A3, RYR3, ZNF283, MDM2, LCORL, ZNF587B, ZNF557, ZNF780A, SLC25A16, BDP1, RP3-449O17.1, ZNF791, CCDC144BP, FAM47E, CCDC171, PFN1P2, PIAS2, ZNF714, RC3H1, BMS1P1,
SLC16A4, HSD17B2, GGNBP2, PUS7L, MCM9, B4GALNT2, MAPKAPK5, GTF2IP7, CYP46A1, SMAD2, NCBP3, GARNL3, STX17, GPATCH2L, N4BP2L2, DDHD1, CASP8AP2, SLC60A2, CALN1, ANKRD26, REV3L, CEP152, CEP43, ANKRD36, RP11-124L9.2,
ZNF431, EFCAB6, LRRC37B, ZNF544, DUXAP9, AGO3, INO80C, ZNF623, BMS1P22, HYCC2, RBM5, ERCC6L2, NOTCH2NLA, ZNF445, BPTF, HEATR3, CTD-2311M21.2, ZNF562, INPP5B, MKLN1, RASGRP1, GAN, TTF2, PPIP5K2, ABI2,
CHD9, ZNF814, SBF2, DENND4A, RP11-252A24.2, LCOR, MED28, GUSBP2, TIMM23B, DMXL2, ZNF765, EFHC1, LRIG2, ARID2, ZNF280D, RP11-226E21.4, DNASE1, USP34, TEX9, NSD3, TNRC6B, ZNF559, UTS2B, MTHFD2L, ZNF564,
CROCCP3, NBPF19, CEP295, RP11-1023L17.1, ANGPT2, ZNF571, LRRC37A3, POLR1HASP, RGPD8, ZNF19, ASH1L, SUV39H2, ATM, ZNF235, ATAD2B, BRWD1, DOP1A, CCT6A3P, RP11-453N18.1, MYCBP2, ZNF850, PHIP, RUFY2, TTN, RGPD6,
RP11-33B1.1, ANKRD36C, SHPRH, CECR7, FAM186B, HAPSTR1, SMG1P1, VDAC1P8, GK5, TULP4, CAPS2, PLEKHA1, ARL17A, TTC21B, CCDC66, HSPD1P11, CAPN7, UBN2, ZNF460, MED13L, CFAP44, PGM5P2, SRGAP2, ZSCAN20, GDAP2,
ZNF555, SCAI, IGFL4, ZNF252P, ZNF451, PIKFYVE, CCDC88A, EYS, TM4SF20, MINDY2, LRRC37A2, ZNF529, SIRT5, ZNF417, DIS3L2, SUZ12P1, CLASP2, AC024560.3, TAOK1, CIBAR1, BCLAF3, CH17-64J14.4, ETNK1, SBNO1, RP11-646I6.3,
VWA5B1, RAPGEF6, RDH16, ZNF121, ANKRD20A8P, INTS6, TPM3P9, PRKX, GTF2H2, ZNF44, BIRC6, RP11-631M21.7, TMEM161B, ADCY2, AC025335.1, ZNF841, CDHR3, STXBP4, WDFY3, SHC4, PAN3, ZNF207, ANKRD20A3P, ZBTB25, PHC3,
SANBR, STAG3L2, SPDYE5, GTF2IRD2B, TRAPPC3L, INTU, ZC3H12B, SLCO1A2, NFAT5, HNRNPU, CCDC148, USP3, SMG1P7, NKTR, RP11-644F5.10, NBPF11, PRR14L, ZNF587, CHD1, KIAA0825, ZBED5, OPRM1, MDM4, THOC2, CFLAR,
UNC5C, WRN, ZNF621, RP11-950K24.2, NEK10, ACOT11, MBTD1, SENP5, BX004987.1, SUGT1, ARIH2, GUSBP1, AC002429.5, SREK1, KIR3DX1, CCDC39, EDRF1, EPC1, SYT15, HMBOX1, ZNF605, RP11-159D12.5, ZKSCAN3, DGKE, TRMT44,
STARD9, ACVR2B, ZSCAN30, CCDC144CP, WHAMMP2, CDKL5, ZNF234, DGKH, SLX4, AKAP9, MON2, ZNF519, CSPG4P12, TIGD1, INO80D, POTEC, APOL4, ZNF655, ZNF101P2, ANKRD36B, PARGP1, TRPM7, ZNF611, BP-21264C1.1, RP11-504P24.3,
LINC00680, GANC, ZNF675, DET1, SHLD2, PER2, RP11-307A17.2, IL21R, FSD2, NEB, MRPL42, ATP10B, ATP6AP1L, PTPN4, ZNF266, RNF19A, KDM5A, SCAF11, NABP1, ANKRD18B, RP11-317B17.4, YIPF4, FTH1P24, ZNF774

Transcription factor: ZNF780B (zinc finger protein 780B)
